GO term: 3'-5' DNA helicase activity
Species: Rattus norvegicus
Database: Gene Ontology annotations
Description: Unwinding a DNA helix in the direction 5' to 3', driven by ATP hydrolysis.
Identifier: GO:0043138
Synonyms: 3' to 5' DNA helicase activity; ATP-dependent 3' to 5' DNA helicase activity; ATP-dependent 3'-5' DNA helicase activity
Parent terms: is a DNA helicase activity
Child terms with annotated genes: single-stranded 3'-5' DNA helicase activity (2)
Aspect: molecular function
Evidence codes: IBA biological aspect of ancestor; IDA direct assay; IEA electronic annotation; ISO sequence orthology; ISS sequence or structural similarity

Genes annotated directly (19):
- Ascc3 (activating signal cointegrator 1 complex subunit 3): enables, IEA; ISS; IBA; ISO
- Blm (BLM RecQ like helicase): enables, IEA; IBA; ISO
- Dhx9 (DExH-box helicase 9): enables, IBA; IEA; ISO
- Ercc3 (ERCC excision repair 3, TFIIH core complex helicase subunit): enables, IEA; ISS; IBA; ISO
- Fancm (FA complementation group M): enables, IEA; IBA
- Fbh1 (F-box DNA helicase 1): enables, IEA; ISO
- Helq (helicase, POLQ-like): enables, IEA; ISO
- Hfm1 (helicase for meiosis 1): enables, IEA
- Mcm2 (minichromosome maintenance complex component 2): contributes to, IBA
- Mcm8 (minichromosome maintenance 8 homologous recombination repair factor): enables, IEA; ISS; ISO
- Mcm9 (minichromosome maintenance 9 homologous recombination repair factor): enables, IEA; ISS; ISO
- Nav2 (neuron navigator 2): enables, ISO
- Recql (RecQ like helicase): enables, IEA; ISS; IBA; ISO
- Recql4 (RecQ like helicase 4): enables, ISO
- Recql5 (RecQ like helicase 5): enables, IEA; ISS; IBA
- Ruvbl1 (RuvB-like AAA ATPase 1): enables, IDA PMID:10336418
- Wrn (WRN RecQ like helicase): enables, IEA; IBA; ISO
- Xrcc5 (X-ray repair cross complementing 5): enables, IEA
- Xrcc6 (X-ray repair cross complementing 6): enables, IEA

Shown not to apply (1):
- Recql4 : enables, ISO
